# autosomal dominant congenital deafness with onychodystrophy

Organism: Rattus norvegicus
Source: Alliance of Genome Resources disease annotations
Evidence codes: IEA electronic annotation

A syndrome that is characterized by autosomal dominant inheritance of congenital deafness and onychodystrophy and that has material basis in heterozygous mutation in the ATP6V1B2 gene on chromosome 8p21.

Associated genes (1):
- Atp6v1b2 (ATPase H+ transporting V1 subunit B2): implicated via orthology, IEA based on ATP6V1B2 (Hsa), Atp6v1b2 (Mmu)

Identifier: DOID:0080720
Synonyms: AUTOSOMAL DOMINANT DEAFNESS - ONYCHODYSTROPHY SYNDROME; congenital deafness, and onychodystrophy, autosomal dominant; DDOD; DDOD syndrome
Parent terms: is a autosomal dominant disease; is a physical disorder; is a syndrome; is a Malformed Nails; is a Deafness; is a Tooth Abnormalities
